Organism: Xenopus laevis
Source: Gene Ontology annotations
Aspect: molecular function
Evidence codes: IEA electronic annotation

Genes annotated directly (1):
- lta4h.L: enables, IEA

GO term: leukotriene-A4 hydrolase activity
Catalysis of the reaction: H2O + leukotriene A(4) = leukotriene B(4).
Identifier: GO:0004463
Parent terms: is a ether hydrolase activity
